# granulocyte

Organism: Sus scrofa
Source: TISSUES (Jensen lab), knowledge channel; confidence from 1 to 5
Aspect: BrendaTissueOBO

A polymorphonuclear white blood cell with granule-containingcytoplasm. In humans the granulocytes are also classified as polymorphonuclear leucocytes and are subdivided according to the staining properties of the granules into eosinophils, basophils and neutrophils, some invertebrate blood cells are also referred to, not very helpfully, as granulocytes.

Genes annotated directly (1):
- S100A12 (S100 calcium binding protein A12): confidence 4, UniProtKB-RC

Further genes annotated to more specific terms (3):
- AZU1 (azurocidin 1)
- PIK3CG (phosphatidylinositol-4,5-bisphosphate 3-kinase catalytic subunit gamma)
- PIK3R5 (phosphoinositide-3-kinase regulatory subunit 5)

Identifier: BTO:0000539
Parent terms: is a leukocyte
Child terms with annotated genes: neutrophil (3)
